Organism: Homo sapiens
Source: Harmonizome dataset CCLE Cell Line Gene CNV Profiles (part 1 of 2)
Set type: cell line
Association: gene-cell line associations by copy number variation of gene across cell lines
Measurement: copy number variation by microarray

High copy number (2493):
MAGT1, ATP7A, ATRX, PGK1, CYSLTR1, EDA2R, LOC100507217, NAP1L6P, FGF16, STK31, NPTX1, NALF2, PGAM4, COX7B, PABPC1L2B, PABPC1L2A, TAF9B, EFCAB9, RNASE3, UBTD2, SH3PXD2B, RNASE2CP, BNIP1, NKX2-5, STC2,
VCX3A, LOC285593, MIR4770, BOD1, RNF111, MIR4767, RPL26L1, LOC100268168, ERGIC1, SNORA74B, ATP6V0E1, CREBRF, NEURL1B, FBXW11, THOC3, NSG2, C5orf47, CPEB4, MAGEE1, MIR384, NLGN4X, UBN2, TSPAN10, PDE6G, OXLD1,
CCDC137, ARL16, PPP1R27, GCGR, P4HB, MCRIP1, MAFG, ALYREF, SIRT7, ARHGDIA, PYCR1, MAFG-AS1, RFNG, DCXR, GPS1, FASN, PCYT2, DUS1L, NPB, RAC3, SLC25A10, ANAPC11, MYADML2, ASPSCR1, NOTUM,
STRA13, MRPL12, LRRC45, HGS, FSCN2, ACTG1, FAAP100, TEX19, UTS2R, CD7, SECTM1, NPLOC4, NARF, CYBC1, HEXD, WDR45B, FOXK2, ATXN3L, TRAPPC2, LINC01203, TCEANC, GEMIN8, GS1-600G8.3, OFD1, EGFL6,
RAB9A, GPM6B, OGFOD3, LOC100131655, ZNF516, LINC00908, DMBT1, LOC339298, SLC66A2, TXNL4A, HSBP1L1, RBFA, KCNG2, SHROOM3, CLTRN, LOC643201, HRH2, CPLX2, SFXN1, DRD1, MSX2, FLJ16171, MIR4634, VCX, PDHA1,
CHIC1, FANCB, CA5B, INE2, TSIX, ABCB7, ZNF81, MAGEE2, XIST, NAP1L2, LPAR4, AP1S2, MAP2K4P1, PBDC1, GRPR, HEPH, RPS6KA3, GLRA2, TTC3P1, PJA1, SCARNA9L, RTL3, VCX2, ZRSR2, MIR651,
CDX4, VCX3B, STARD8, RPS26P11, RLIM, MOSPD2, YIPF6, EFNB1, CYTOR, PUDP, ARSL, LOC389906, STS, TPTE, PRKX, DUSP1, ARSH, LOC100507387, CDYL2, PARD6G-AS1, DDIT4, PARD6G, ZNF750, GCNA, OGT,
CXCR3, INGX, TBCD, FN3K, FN3KRP, RAB40B, SALL3, NFATC1, SLC25A39, ZDHHC15, SLC16A3, CSNK1D, GALR1, ZNF236, PRPS2, TLR8-AS1, TLR8, CCDC57, TLR7, TMSB4X, FAM9C, MBP, QTGAL, MIR346, FAM153B,
L3MBTL2, CTDP1, LSM3, CHCHD4, TMEM43, XPC, SLC6A6, GRIP2, LIPJ, RNLS, SMIM21, SLC16A12, LIPM, IFIT5, IFIT1, IFIT1B, LIPN, LIPF, LIPK, ASL, CRCP, GRM6, ZNF879, ZNF354C, ZFP2,
AACSP1, ZNF354A, ZNF454, ZNF354B, HNRNPH1, RUFY1, SIMC1, HIGD2A, NOP16, ARL10, KIAA1191, CLTB, FAF2, RNF44, B4GALT7, LOC202181, CDHR2, METRNL, HNRNPAB, PHYKPL, GMCL2, CLK4, PHKA1, LOC728554, LOC100288814,
PROP1, FAM9B, AMELX, FAM9A, HCCS, MSL3, SH3KBP1, NLGN3, FLJ44635, RTL5, MIR548M, GDPD2, ZC3H12B, LOC729609, BCLAF3, SCML2, SCML1, ARR3, MAP3K15, JPX, BMX, LOC100132741, KIF4A, LINC00891, ARHGEF9,
DLG3, PIN4, NONO, FOXO4, ERCC6L, SPIN4, LAS1L, SNX12, OPHN1, MIR374A, MIR374B, FRMD8P1, MIR23C, ITGB1BP2, EIF1AX, IL2RG, MIR676, OTUD6A, MED12, SLC16A2, REPS2, GJB1, CXorf65, PDZD11, MIR1468,
MAP7D2, TENT5D, RAI2, MIR421, MIR374C, PIGA, LINC01278, P2RY4, TBX22, RS1, RAB41, NEXMIF, VEGFD, AWAT1, AWAT2, ZCCHC13, AR, PNPLA4, MIR545, ACE2, CDKL5, VSIG4, ASB9, RPS4X, ZMYM3,
ASB11, BEND2, ARSD, MXRA5, LINC01546, ARSF, HMGN5, MAML1, CANX, MRNIP, SQSTM1, LTC4S, MIR1229, MGAT4B, TBC1D9B, ADNP2, SNORA22, CCT6A2P, RAD18, CFL1P1, KLLN, TAF1, MIR4678, MINPP1, CA5BP1,
ATP9B, RUNDC3A, ANKRD22, TSHZ1, PTGR3, FBXO15, C18orf63, TIMM21, OPN4, GLUD1, SNCG, ADIRF, MMRN2, GRID1-AS1, LINC01005, BAGE, CLCN4, LOC493754, GUSB, LINC00174, VKORC1L1, TPRXL, FGD5P1, ZNF727, YWHAEP1,
ZNF680, LOC641746, ZNF107, DIPK1C, SBDS, TMEM248, GTF2IRD1P1, ZNF679, RABGEF1, COL23A1, ZNF735, MIR4679-1, MIR4679-2, FAS-AS1, FAS, ACTA2, IFIT3, IFIT2, LIPA, BAGE4, BAGE2, BAGE3, CCT6A3P, ADAMTS2, ZNF138,
NHP2, RMND5B, ZNF117, FAM193B, TMED9, PDLIM7, DDX41, DOK3, CYB5A, ZNF273, ERV3-1, SETMAR, FAM245A, ZNF736, N4BP3, TBL1X, SHROOM2, MID1, GPR143, ANOS1, CITED1, AMER1, TEX11, P2RY10, SH3BGRL,
ITM2A, MIR223, PPEF1, MIR4328, GPR174, PHKA2-AS1, ASB12, EDA, TXLNG, RBBP7, PHKA2, NHSL2, S100G, ADGRG2, DGAT2L6, MIR548AV, FAM153CP, BRWD3, LINC00847, HEIH, ZFP62, MGAT1, ATP4A, OR2Y1, SERPINB8,
LINC00305, SERPINB2, HMSD, LOC400654, SERPINB10, MAPK9, GFPT2, SCGB3A1, CNOT6, MIR340, FLT4, RASGEF1C, RNF130, INTS4P2, LOC284294, MIR4638, TRIM41, LOC441242, SNORD96A, SNORD95, RACK1, BTNL8, ATAD1, TRIM52, LOC400655,
TSPAN17, EIF4E1B, SNCB, MIR4281, GPRIN1, FBLN2, NUP210, HDAC11, WNT7A, STAMBPL1, LOC100505817, KCTD7, CH25H, SYN2, TIMP4, RPL32, SNORA7A, CAND2, TMEM40, IQSEC1, WAPL, AGAP11, BMPR1A, FAM25A, LDB3,
MKRN2OS, TSEN2, MKRN2, PPARG, SPATA31J1, CBLN2, TMX3, LOC100505776, CNDP1, ZNF407-AS1, CNDP2, ZNF407, ZNF92, MIR4790, ARL8B, EDEM1, RBFOX3, LMAN2, RGS14, PFN3, F12, GRK6, SLC34A1, PRR7-AS1, PRR7,
EGOT, DBN1, SUMF1, HDAC8, MTMR8, SYAP1, MIR548AX, SLC7A3, ZC4H2, CTPS2, FTX, MIR4768, IGBP1, GYG2, LRFN5, UBE2D2, CXXC5, BTNL9, BHLHE40-AS1, BHLHE40, PAPSS2, SOCS6, CD226, RTTN, STAG3L4,
PMS2P4, BTNL3, MXD3, PRELID1, RAB24, NSD1, HK3, ZNF346, FGFR4, UIMC1, CBY3, CDH7, MIR5011, MIR3914-1, MIR3914-2, SIAH3, KCTD4, ERICH6B, CBY2, LINC00330, SNORA31, TPT1, LINC00563, SLC25A30, COG3,
LCP1, RUBCNL, RNU6-66P, TPT1-AS1, CPB2, CPB2-AS1, ZC3H13, HTR2A, ESD, IK, DND1, MIR3655, WDR55, NDUFA2, CD14, TMCO6, HARS1, HARS2, ZMAT2, VTRNA1-3, VTRNA1-2, VTRNA1-1, GTF2F2, ECSCR, STING1,
MIR3591, MIR122, LOC100505549, DSEL, FAM174B, CCDC102B, C15orf32, LINC00930, ST8SIA2, DNAJC18, MZB1, SLC23A1, PROB1, SPATA24, ITPR1, LRRN1, NHS, MSN, IMPG1, MPV17L2, RAB3A, IFI30, PIK3R2, PDE4C, IQCN,
MAST3, LOC729966, TRPC4, POSTN, LINC00547, LINC00571, UFM1, PTPRT, OR2V2, GALNT17, TRIM7, CDH19, LINC00102, CD99, CD99P1, XG, LINC00366, ZBED1, DHRSX, ASMT, AKAP17A, SERPINB7, NUDCD2, CCNG1, SUGT1P3,
WBP4, LOC643542, NHLRC3, UNC5A, LINC00620, MIR3188, JUND, MIR4305, COG6, MTRF1, MIR5006, OR7E37P, NAA16, RGCC, VWA8-AS1, LHFPL6, KBTBD7, VWA8, KBTBD6, AKAP11, TNFSF11, FAM216B, LACC1, CCDC122, TSC22D1-AS1,
NUFIP1, GPALPP1, NRAD1, SMIM2-IT1, DOK6, BOD1L2, ONECUT2, FECH, NARS1, ST8SIA3, LINC-ROR, APBB3, SLC35A4, EIF4EBP3, SRA1, GRID1, IGIP, CNTN4-AS2, SERP2, TSC22D1, OR2V1, FREM2, YIPF5, NETO1, PROSER1,
STOML3, PCDHB3, PCDHB2, PCDHB1, ALPK2, TRNT1, CRBN, ZNF532, IL5RA, LINC00332, LINC00548, OACYLP, KCNK4, CATSPERZ, ESRRA, GPR137, LINC00685, GTPBP6, PLCXD1, ENOX1, PCDHB13, PCDHB12, PCDHB11, PCDHB18P, PCDHB19P,
PCDHB14, PCDHB15, PCDHB7, PCDHB4, PCDHB5, PCDHB8, PCDHB16, PCDH20, DIAPH3-AS2, TDRD3, DIAPH3-AS1, WWC3, ARHGAP6, DIAPH3, MIR3169, IL12RB1, NEDD4L, PSD2, MIR320D1, MIR621, SLC25A15, MRPS31, HMMR, MAT2B, SERPINB11,
ELF1, TXNL1, HMHB1, LSM4, MIR3189, DGKH, LRRC25, SSBP4, ISYNA1, GDF15, AUTS2, ANKHD1-EIF4EBP3, ANKHD1, NT5C1B, RDH14, NT5C1B-RDH14, SLC4A9, PURA, CDH20, TPTE2P5, PMAIP1, GABRA6, GABRB2, NUDT22, VEGFB,
DNAJC4, FKBP2, PPP1R14B, BAD, PLCB3, RNF152, SERPINB5, SERPINB13, SERPINB12, SERPINB4, VPS4B, KDSR, ZCCHC2, TNFRSF11A, PHLPP1, LMAN1, CNTN4, CPLX4, PPP1R2B, PCDHAC1, PCDHA12, PCDHA13, PCDHAC2, RAX, CCBE1,
ASB9P1, KIF4B, MALT1, SGCD, GRP, SEC11C, PIR, PIR-FIGF, LETR1, LINC00924, PPP2R3B, IL3RA, CSF2RA, MIR3690, CRLF2, ASMTL-AS1, SLC25A6, ASMTL, P2RY8, TAF7, SLC25A2, PCDHGB8P, PCDHGC3, PCDHGC4, PCDHGC5,
PCDHGA8, PCDHGA2, PCDHGA3, PCDHGA1, PCDHGA6, PCDHGA7, PCDHGA4, PCDHGA5, PCDHGB2, PCDHGB1, PCDHGB7, PCDHGB6, PCDHGB5, PCDHGB4, PCDHGA11, PCDHGA12, PCDHGB3, PCDHGA10, PCDHGA9, PCDHB17P, PCDHB6, GNPDA1, RNF14, LOC729080, PCDH12,
PCDHB9, PCDHB10, LRRTM1, KLHL26, REX1BD, TMEM59L, CRLF1, COMP, LINC00661, OR10H4, CRTC1, LOC1720, DELE1, NRG2, RELCH, RGMA, SLC36A1, SLC36A2, ARHGAP26-AS1, HAND1, SAP30L, TIMD4, MIR3141, HAVCR1, ZNF300,
HAVCR2, MSGN1, KCNS3, FAT2, SLC36A3, SPRY4, MC4R, CYP4F11, NDFIP1, ARHGAP26, MIR5197, KCNN1, ARRDC2, SPINK1, SLC5A5, RPL18A, SNORA68, MAP1S, FCHO1, NR3C1, REG1B, REG3G, SPINK9, EXOSC8, ALG5,
CSNK1A1L, CYSTM1, PFDN1, SUPT20H, LOC90784, HBEGF, NWD1, TMEM38A, LOC285629, MIR5189, ADRA1B, CCNJL, FABP6, TTC1, WDR7, C1QTNF2, BANP, ZFPM1, PWWP2A, RBM22, SYNPO, MAF, DCTN4, PCDH17, CD74,
NDST1, FKBP8, LSM11, CHMP3, KDM3A, MIR4779, MRPL35, SNORD94, THG1L, PTCD3, SOX30, NIPAL4, DHRS4L2, ZBED8, SLU7, MIR3142, PTTG1, MIR146A, TPST1, MRPL22, LOC400548, CIBAR2, GABRG2, LINC00311, LOC727710,
MIR5093, POLR1A, CYBA, IL17C, MVD, CD8A, CD8B, NUDT15, SUCLA2, HAUS8, UPF1, ITM2B, RB1-DT, GTPBP3, ANO8, NXNL1, TMEM221, MVB12A, BST2, PGLS, SLC27A1, UNC13A, NIBAN3, COLGALT1, CERS1,
GDF1, PLVAP, SHOX, MAP1LC3B, RNF103, C16orf95, LOC100505658, FCHSD1, HDAC3, RELL2, ARAP3, DIAPH1, MYO9B, DDA1, MRPL34, ANKLE1, ABHD8, FBXO31, C5orf46, SCGB3A2, PCDH1, SPINK14, SPINK7, SPINK6, DHRS4-AS1,
RFXAP, SNAR-H, CCDC70, TMEM272, LINC00905, DHRS12, WDFY2, MIR4703, UBA52, RNU6-64P, SPINK13, AP1G2, CCNA1, SERTM1, JPH4, DHRS2, GEN1, RAD51AP2, SMC6, VSNL1, REG1A, MIR218-2, LARP1, ZNF469, CNOT8,
OR10G3, GEMIN5, SALL2, MIR5007, TCOF1, FOXO1, GARIN3, LINC00598, FAM114A2, MFAP3, MED7, ITK, CYFIP2, FNDC9, MIR4264, GPX3, ZNF300P1, CCDC69, GM2A, SAP30L-AS1, KLHDC4, ANXA6, SMAD9, ELMOD3, CAPG,
NR2F6, OCEL1, USE1, VAMP8, SH2D6, USHBP1, BABAM1, OR10G2, SPARC, EPSTI1, SLC7A5, JPH3, CA5A, CCDC124, JAK3, INSL3, B3GNT3, TPTE2P3, CEBPE, PGPEP1, C14orf119, SMIM7, FBXO38, MIR1297, F2RL3,
SIN3B, CHERP, CALR3, C19orf44, RPS14, SOHLH2, SPART-AS1, STK32A, SPART, DCLK1, CHL1, KXD1, PIGN, IMMT, COX4I1, LINC00923, GABRA1, C5orf52, ATP10B, CLINT1, ELL, MED4-AS1, MED4, TGOLN2, BCL2,
ZDHHC7, ADAM19, LINC00312, SSUH2, CAV3, OXTR, EBPL, LINC00558, FAM177A1, KPNA3, KIAA0513, VPS36, MIR3175, HOMER3, DDX49, PRORP, PPP2R3C, CKAP2, DPYSL3, FSHB, COPE, THSD1, RCBTB1, ARL11, NMUR2,
CNMD, SUGT1, OLFM4, LOC100287036, DAD1, DYNLRB2, FAM32A, CIB3, DNM1P41, SNAI3, SNAI3-AS1, JAKMIP2, LINC00462, RNF166, RCBTB2, ST3GAL5, MIR3182, DNAH6, SUCLG1, FUNDC2P2, PRCP, TRABD2A, MIR4722, DLEU7, DLEU7-AS1,
RNASEH2B-AS1, CTU2, CLMB, MIR1910, JAKMIP2-AS1, MIR4300, GINS2, DHRS4, MIR759, PCDH8, ZFHX2, THTPA, GSE1, RETSAT, OR4E2, FAM76B, CEP57, MTMR2, TNIP1, CYSLTR2, REG1CP, REG3A, METTL3, BRK1, FAXDC2,
AGBL1-AS1, G3BP1, CDX1, SLC6A7, ARSI, CAMK2A, HSH2D, KCNA4, SETDB2, LHFPL4, CAB39L, MLNR, GLRA1, CDADC1, MAT2A, LOC100630918, GGCX, LOC284950, ATOH8, VAMP5, PPP2R2B-IT1, TMEM150A, C2orf68, RNF181, SFTPB,
GNLY, USP39, IL17B, FAM124A, PHF11, CRISPLD2, LINC00606, MIR885, SEC13, GHRLOS, GHRL, LINC00852, HRH1, ATOX1, UTP14C, ALG11, FAM181B, MIR208B, MIR4707, RBM23, C14orf93, HAUS4, PRMT5, AJUBA, PSMB5,
CDH24, PSMB11, SLC7A8, REM2, ACIN1, MMP14, SLC7A7, LRP10, OXA1L, MRPL52, ZAR1L, N4BP2L1, MAB21L1, MICOS10P1, N4BP2L2-IT2, FRMPD4, N4BP2L2, LINC00457, NGDN, MYOZ3, KLF2, PABPN1L, KCTD16, AP1M1, RAB8A,
TRAPPC2L, ABHD4, HTR4, EMC8, FNDC3A, REEP1, CDT1, APRT, IRAK2, GRPEL2, CTAGE10P, CCDC90B, PCYOX1L, GALNS, MIR4490, RARS1, FBLL1, MIR103A1, MIR103B1, PANK3, ANAPC1P1, CCDC82, JRKL, MIR1260B, SUGP2,
SPATA2L, ARL14EP, EED, FANCD2OS, LOC401052, CIDECP1, FANCD2, EMC3, RPGRIP1, RAB2B, TOX4, SNORD8, SUPT16H, SNORD9, WWC1, CHD8, HNRNPA1L2, SLC35E1, ZCCHC14, LPAR6, MAGI2-AS2, FOXF1, LOC400558, LINC00304, MTNR1B,
FENDRR, PCF11, ANKRD42, ACSF3, SNORA70E, RAB30-DT, DDIAS, MTHFSD, FOXL1, FOXC2, FLJ30679, ENDOD1, HSBP1, TRIM64B, SPINK5, TMSB10, PIEZO1, IZUMO1R, HEPHL1, SERPINE3, UPRT, MIR5693, CALN1, ST13P4, SLC6A11,
SPATA33, CHMP1A, CDK10, CHD2, ATAD2B, LINC00641, TP53I3, FKBP1B, SF3B6, WDCP, MFSD2B, UBXN2A, BRPF1, OGG1, CAMK1, TADA3, ARPC4, GRIA1, PDGFRB, MRPS31P5, CSF1R, OR7E156P, HMGXB3, TIGD6, SLC26A2,
MTMR14, GALNT10, KLHL36, IL12B, UBLCP1, ADRB2, NR2F2, MIR1469, PFN4, COTL1, FAM228B, ARRDC4, LOC285627, ATP7B, THUMPD3-AS1, THUMPD3, MIR3912, SETD5, HSDL1, DNAAF1, SRGAP3, DPEP1, LINC00052, SLC6A1-AS1, SRSF8,
SNORD68, BRCA2, NPM1, SPG7, GABRP, LINC01366, MIR378E, C5orf58, FOXI1, MIR208A, TATDN2, VGLL4, PRRT3-AS1, CRELD1, PRRT3, CPNE7, LCP2, RFC3, RPL13, SPRYD7, NOX4, MIR585, NBEA, PPARGC1B, SMCO4,
SLC22A31, CDH15, CCDC89, JRKL-AS1, CREBZF, TMEM126A, TMEM126B, PICALM, CCDC83, ZNF778, PDS5B, MIR548AL, MIR3613, TMEM135, KCNRG, TRIM13, CTNNA2, MIR9-3HG, ARHGEF37, LINC00928, RHCG, MIR9-3, RNASEH2B, SMIM3, GADL1,
HSD17B2, BCL2L2, PPP1R3E, PABPN1, BCL2L2-PABPN1, SLC22A17, LOC146513, LINC00917, IL25, CMTM5, EFS, MYH6, SELENOS, RAF1, RNU6-71P, POU4F3, LOC100507472, SNRPA1, PCDHA11, OSGIN1, RNU6-78P, RXFP2, CIDEC, JAGN1, ZNF682,
RNF145, IL17RE, CBFA2T3, ARPC4-TTLL3, TTLL3, RPUSD3, AFAP1L1, IL17RC, TCF7L1, DLEU1, UBTFL1, TYR, MIR16-1, MIR15A, INTS6, SLC25A42, GUCY1B2, ARMC6, EPS15L1, HIKESHI, MPPED2, GPR151, NRL, CPNE6, CARMIL3,
DHRS4L1, FITM1, DCAF11, EMC9, PSME2, PSME1, PCK2, CPNE9, LOC100129617, CCDC102A, OR4K13, MED17, SRP54, FAT3, RAB30, SPATA8, LOC285626, GRM7, NUTM2D, LOC100506172, KCMF1, COQ9, POLR2C, DOK4, CCL17,
CIAPIN1, CCL22, CX3CL1, SYCE1L, ANKRD49, MRE11, GPR83, HCCAT5, KCNG4, SAXO2, MEX3B, SH3TC2, MIR548F3, MLYCD, TAF1C, RNF31, APOBEC3A, GRXCR2, CHMP4A, REC8, TM9SF1, IPO4, TSSK4, MDP1, IRF9,
NEDD8, NEDD8-MDP1, GMPR2, TINF2, ADAD2, TGM1, CARMN, PEX11A, PLIN1, MIR143, MIR145, USP10, ABLIM3, CSNK1A1, OR5AU1, MESP1, MESP2, WDR93, MIR5094, ANPEP, ARPIN, HNRNPC, ARPIN-AP3S2, AP3S2, GOLGA6L5P,
TMEM253, ZNF219, VHL, NEK3, NEK5, TICRR, HDDC3, MAN2A2, FES, FURIN, UNC45A, RCCD1, MEAK7, SV2B, PRC1-AS1, PRC1, KCNMB1, KDM4E, KDM4D, CWC15, VPS33B, WFDC1, TLX3, IRGM, MBTPS1,
SLC6A1, MCTP2, NECAB2, PRELID2, SPDL1, FGF18, TAMM41, PIWIL4, C11orf97, FUT4, ZNF728, AMOTL1, MYH7, OR10H5, ZNF737, OR10H1, SPMIP9, EIF2AK3, ATP2B2, UCA1, ADGRG5, HOMEZ, LINC00423, KL, STARD13-AS,
RNU6-76P, FOXI3, FOLH1B, TRIM77, SNORA8, SNORA1, SNORA32, SNORA18, MIR1304, SNORA40, TAF1D, CEP295, BKGD, SCARNA9, SNORA25, SNORD6, SNORD5, KIFC3, BLM, DEUP1, MIR3654, FZD4, LOC100506368, OR7E2P, PRSS23,
RLBP1, FANCI, ABHD2, POLG, THNSL2, MRPS11, MRPL46, DCDC1, RNASE1, ZNF90, SLC36A4, SDR42E1, EBF1, OR6S1, CCDC169, CCDC169-SOHLH2, SESN3, NAALAD2, CHORDC1, RCN1, VSTM5, VPS9D1-AS1, VPS9D1, PAX6, MAML2,
TCERG1, PDGFB, IMMP1L, CCDC81, TGFBR2, CBX6, DNAL4, NPTXR, SUN2, TOMM22, JOSD1, DET1, AEN, MIR1179, MIR3529, MIR7-2, GTPBP1, ISG20, SERPINB3, PLAC8L1, FAM227A, CBY1, CMA1, ATG7, DNAJC24,
SH3RF2, LPAR2, GMIP, ATP13A1, PRR20A, PRR20B, PRR20C, PRR20D, PRR20E, GRM5-AS1, RAB38, EFL1, MFGE8, PSMD7, OR4K17, ACAN, HAPLN3, CBLN3, RIPK3, NFATC4, KHNYN, SDR39U1, NYNRIN, ADCY4, RABGGTA,
LTB4R, NOP9, CIDEB, LTB4R2, DHRS1, ARL2BP, CBX7, TENM2, ELP4, MIR4714, RNASE7, RNASE8, ARHGEF40, SLC38A8, TPPP2, NDRG2, KIF7, RNASE13, LINC00663, NDUFA13, YJEFN3, CILP2, TSSK6, PBX4, ATP2C2,
TMEM161A, RANBP17, MPHOSPH6, KATNB1, CYP4F24P, CYRIA, RPIA, ANKRD36BP2, MIR4436A, RNASE6, LRRK1, EDDM3B, MIR4515, TM6SF1, URAHP, MIR4719, SPMIP8, GAS8-AS1, CFAP20, PRDM7, CFAP263, USB1, ZNF319, MMP15, DBNDD1,
EDDM3A, PDE6A, DRC7, ANG, SYTL2, SMYD1, FABP1, KRCC1, MIR4780, APOBEC3C, NTRK3-AS1, CPEB1, LOC283693, LOC283692, WHAMM, LOC338963, FSD2, SCARNA15, AP3B2, NMB, LINC00933, WDR73, SPIRE2, IRF8, APOBEC3D,
PCSK2, SLC46A3, CNGB1, ZSCAN2, SCAND2P, MIEF1, SYNM, RBM27, PAX6-AS1, LRRC28, TTC23, TM2D3, LMCD1, SNORD43, RPL3, SNORD83A, SNORD83B, SNORD139, DLEU2, ANKRD11, ZNF276, LOC100506472, TAB1, MGAT3, CTSG,
GZMH, GZMB, GRM5, DMC1, FAM169BP, SYNGR1, RHD, SNORA50A, SNORA46, GINS3, NDRG4, SETD6, SLC39A2, LARS1, METTL17, ALDH1A3, SLC38A7, MEF2B, CRTC3, BORCS8, BORCS8-MEF2B, OR4K14, LYSMD4, ZNF101, OR4L1,
ADGRG1, RNASE2, ADGRG3, APOBEC3H, DNM1P46, CHSY1, CTSC, PLLP, GOT2, RB1, ZNF714, MEF2A, RNASE9, AFG3L1P, RNASE12, RPPH1, PARP2, RNASE11, PGPEP1L, DDX17, PDE8A, MAU2, ALPK3, NTRK3, OR10H3,
RAMAC, ZNF626, TYW1B, C15orf40, BTBD1, MIR1270, APOBEC3G, APOBEC3F, OR4K15, PRSS54, CSNK2A2, IDH2, ZNF430, ZNF85, MIR4720, GAN, NUDT7, KCNIP1, NGRN, UBE2Q2P1, ADAMTS18, POMP, SLC7A1, ZNF486, SUGP1,
HAPLN4, TM6SF2, SLC28A1, GABARAPL3, MTUS2-AS1, ATP8B1, OR4F15, FANCA, TARS3, OR4N5, OR4F6, BNC1, LMCD1-AS1, CYP4F3, HDGFL3, LINS1, CNOT1, ASB7, MIR708, MIR5579, UBE2Q2P16, PCSK6, AGBL1, OR11G2, SEC11A,
PLCG2, PANX1, CENPN, ATMIN, C16orf46, GCSH, ZNF710, SLCO3A1, ZNF592, GDPGP1, CIB1, SEMA4B, TTLL13, OR10H2, CMC2, SNORD126, TTC5, CCNB1IP1, ZNF253, ZNF93, IGF1R, ZNF506, RNASE10, PNP, CENPBD1P,
ZNF431, ZNF98, GOLGA2P9, ZNF826P, MEDAG, ZNF99, TEX26-AS1, LINC00398, KLHL25, MIR1276, GATAD2A, TRIM49C, DRC4, ZNF724, ADAT1, TMEM170A, CHST6, GABARAPL2, UBL3, CPAMD8, PCDH9-AS3, SH3GL3, BCO1, GLG1, ZNF729,
MC1R, TCF25, PCDH9-AS2, PAN3-AS1, STXBP6, PAN3, URAD, FLT1, NR2C2AP, RFXANK, STARD13, NCAN, ZNF774, TGM6, SNORD119, SNRPB, TGM3, LINC00221, CYP4F8, TERF2IP, KARS1, B3GLCT, LINC01433, PRNP, ADRA1D,
LRCH1, SLC4A11, ITPA, PDP1, MIR378D2, APOBEC3A_B, RASAL3, CDH13, SPATA41, ZNF726, HSPH1, PRNT, PRND, ME3, CPXM1, C20orf141, PCED1A, TMEM239, EBF4, VPS16, PTPRA, TUBB3, PIP4P1, APEX1, KLHL33,
OSGEP, ZNF429, CTRB2, ZNF493, LINC00664, ZNF708, ZNF738, TEP1, ZNF91, FLRT3, ZNF492, CLEC3A, OR4F13P, MIR548AP, RNASE4, OR11H4, ZFP1, LDHD, OR11H6, LINC00544, LINC00297, RBMS3, KATNAL1, ADAMTS17, PCDH9,
LINC00426, ZNF14, ZNF343, MIR1292, NOP56, SNORD86, SNORD57, SNORA51, SNORD110, SNORD56, IDH3B, LINC00226, EPHX3, BRD4, LOC641367, EFL1P1, ZNF100, ZNF43, SLC23A2, RASSF2, ZNF676, TMC2, PGLYRP2, CYP4F22, SMOX,
MIR103B2, MIR103A2, PKD1L2, SPEF1, CDC25B, CENPB, MLKL, FA2H, RFWD3, ADAM33, GFRA4, ATRN, SIGLEC1, ZNF208, ZNF675, ZNF681, LZTS3, DDRGK1, FASTKD5, WDR59, UBOX5-AS1, UBOX5, AVP, OXT, DNAAF9,
MRPS26, GNRH2, AKAP8, CEP131, AKAP8L, NDUFAF8, TEPSIN, WIZ, MIR1470, AP5S1, HMGB1, USPL1, IQGAP1, PCNA, PCNA-AS1, TMEM230, CERS3, LOC643406, LINC00658, LINC00654, DEF8, ZNRF1, ENDOV, MIR4730, MTUS2,
BAIAP2, NDUFAF5, MAVS, DEFB132, VAT1L, DEFB129, TRIB3, SOX12, ZCCHC3, LOC285074, CFDP1, CTRB1, MED26, SIRPD, INSYN2B, ZC3H18, ADISSP, HSPA12B, RAB5A, SGO1, EFHB, PP2D1, UBE2E2, RPSA2, DEFB128

Set: JHOS4
A immortal human ovary-derived fibroblast cell line cell that has the characteristics: Human ovary serous cyst adenocarcinoma cell line. Cell growth is slow. (Cell Line Ontology, CLO_0051443)
